Compounds and their targets, Probes & Drugs
Organism: Homo sapiens

DC-U4106: USP8 (cellular pActivity 5.62); USP2 (cellular pActivity 4.3)
DUB-IN-1: USP8 (cellular pActivity 6.07)
WP1130: USP9X (biochemical pActivity 5.32; cellular pActivity 5.52); USP5 (cellular pActivity 5.52); UCHL1 (cellular pActivity 5.52)
EOAI3402143: USP9X (biochemical pActivity 5.8); USP24 (biochemical pActivity 5.6)
SMT022357: UTRN (cellular pActivity 5.89)
FL104: UTS2R (agonist; biochemical pActivity 6.65; cellular pActivity 7.11)
AC-7954: UTS2R (agonist; biochemical pActivity 6.6; cellular pActivity 6.28)
urotensin II-related peptide: UTS2R (agonist; biochemical pActivity 9.6; cellular pActivity 6.58)
U-II-(4-11) (human): UTS2R (agonist; biochemical pActivity 9.6; cellular pActivity 8.52)
SB-611812: UTS2R (antagonist; biochemical pActivity 6.6)
SB-436811: UTS2R (antagonist; biochemical pActivity 6.7; cellular pActivity 6.74)
[Orn5]URP: UTS2R (antagonist; biochemical pActivity 7.17)
SR101099: UTS2R (antagonist; biochemical pActivity 8.0)
SB 706375: UTS2R (antagonist; biochemical pActivity 8.0; cellular pActivity 8.1)
JNJ-39319202: UTS2R (antagonist; biochemical pActivity 8.4; cellular pActivity 8.25)
RCI-0879: UTS2R (antagonist; biochemical pActivity 9.0)
DS37001789: UTS2R (antagonist; biochemical pActivity 9.05)
urotensin II-related peptide: UTS2R (biochemical pActivity 8.13; cellular pActivity 7.92); GNAQ (cellular pActivity 8.05)
URANTIDE: UTS2R (biochemical pActivity 8.3; cellular pActivity 8.3)
UROTENSIN-II: UTS2R (biochemical pActivity 8.51; cellular pActivity 8.52); GNAQ (cellular pActivity 7.86); ARRB1 (cellular pActivity 7.69)
JNJ-28318706: UTS2R (cellular pActivity 5.98)
Ac-[CFWkYC]-NH2: UTS2R (cellular pActivity 6.7)
SB-328872: UTS2R (cellular pActivity 6.9)
SB-657510: UTS2R (cellular pActivity 7.5)
Ac-[CFWKFC]-NH2: UTS2R (cellular pActivity 8.22)
AGTAD[CFWKYC]V: UTS2R (cellular pActivity 9.75)
S6716: UTS2R (inverse agonist; biochemical pActivity 6.4); F10 (biochemical pActivity 7.02)
PD194384: VASH2 (inhibitor; covalent); VASH1 (inhibitor; covalent)
DALFOPRISTIN: VATD (inhibitor)
NGT-201-12: VAV1 (binding agent)
PD218487: VCAM1 (biochemical pActivity 4.4); CA2 (biochemical pActivity 7.65)
SUCCINOBUCOL: VCAM1 (biochemical pActivity 5.22)
PD231996: VCAM1 (biochemical pActivity 5.52)
PD218709: VCP (biochemical pActivity 5.08)
WAY-310786-A: VCP (biochemical pActivity 5.7)
PD128206: VCP (biochemical pActivity 5.86)
NMS-859: VCP (biochemical pActivity 6.43; cellular pActivity 6.43)
ML240: VCP (biochemical pActivity 6.52; cellular pActivity 5.2)
WAY-297696-A: VCP (biochemical pActivity 6.64); NR4A1 (biochemical pActivity 5.43)
VCP/p97 inhibitor-1: VCP (biochemical pActivity 7.26)
